neurometabolic disorder due to serine deficiency
Homo sapiens, GenCC gene-disease validity submissions

Identifier: MONDO:0018162

Genes (3):
- PSPH (phosphoserine phosphatase): moderate (autosomal recessive, ClinGen) PMID:9188776 PMID:14673469
- PSAT1 (phosphoserine aminotransferase 1): definitive (autosomal recessive, ClinGen) PMID:12633500 PMID:17436247; strong (autosomal recessive, PanelApp Australia) PMID:32077105
- PHGDH (phosphoglycerate dehydrogenase): definitive (autosomal recessive, ClinGen) PMID:9163325 PMID:11055895; strong (autosomal recessive, PanelApp Australia) PMID:11055895 PMID:19235232
